Norovirus Hu/GII-4/CGMH02/2006/TW full_polyprotein 1..1699
Homo sapiens, Enrichr library Virus-Host PPI P-HIPSTer 2020

Set type: human proteins that interact, or are predicted to interact, with a virus or viral protein
Resource: http://phipster.org/

Genes (53):
- TERF2 (telomeric repeat binding factor 2)
- YWHAE (tyrosine 3-monooxygenase/tryptophan 5-monooxygenase activation protein epsilon)
- PLEC (plectin)
- YWHAZ (tyrosine 3-monooxygenase/tryptophan 5-monooxygenase activation protein zeta)
- YWHAH (tyrosine 3-monooxygenase/tryptophan 5-monooxygenase activation protein eta)
- CD8A (CD8 subunit alpha)
- EP300 (EP300 lysine acetyltransferase)
- STAT3 (signal transducer and activator of transcription 3)
- GRB2 (growth factor receptor bound protein 2)
- LILRB1 (leukocyte immunoglobulin like receptor B1)
- DIAPH1 (diaphanous related formin 1)
- PFAS (phosphoribosylformylglycinamidine synthase)
- GSK3B (glycogen synthase kinase 3 beta)
- YWHAQ (tyrosine 3-monooxygenase/tryptophan 5-monooxygenase activation protein theta)
- EVL (Enah/Vasp-like)
- FN1 (fibronectin 1)
- CALR (calreticulin)
- SRPK2 (SRSF protein kinase 2)
- EGFR (epidermal growth factor receptor)
- SQSTM1 (sequestosome 1)
- TRIB3 (tribbles pseudokinase 3)
- SFN (stratifin)
- YWHAG (tyrosine 3-monooxygenase/tryptophan 5-monooxygenase activation protein gamma)
- EZR (ezrin)
- ATM (ATM serine/threonine kinase)
- TAP2 (transporter 2, ATP binding cassette subfamily B member)
- CTNNB1 (catenin beta 1)
- NPM1 (nucleophosmin 1)
- HSP90AA1 (heat shock protein 90 alpha family class A member 1)
- VCP (valosin containing protein)
- STAT1 (signal transducer and activator of transcription 1)
- CBX5 (chromobox 5)
- CDK2 (cyclin dependent kinase 2)
- TP53 (tumor protein p53)
- CSNK2A1 (casein kinase 2 alpha 1)
- VCAM1 (vascular cell adhesion molecule 1)
- YWHAB (tyrosine 3-monooxygenase/tryptophan 5-monooxygenase activation protein beta)
- MSN (moesin)
- CUL3 (cullin 3)
- TRAF2 (TNF receptor associated factor 2)
- BAG3 (BAG cochaperone 3)
- FASLG (Fas ligand)
- SUMO2 (small ubiquitin like modifier 2)
- HSP90AB1 (heat shock protein 90 alpha family class B member 1)
- CUL1 (cullin 1)
- APP (amyloid beta precursor protein)
- ESR1 (estrogen receptor 1)
- SRC (SRC proto-oncogene, non-receptor tyrosine kinase)
- VARS1 (valyl-tRNA synthetase 1)
- TERF1 (telomeric repeat binding factor 1)
- PKM (pyruvate kinase M1/2)
- BRCA1 (BRCA1 DNA repair associated)
- ABL1 (ABL proto-oncogene 1, non-receptor tyrosine kinase)
